Organism: Homo sapiens
Source: miEAA, miRTarBase mature

microRNAs (82):
- hsa-miR-4271
- hsa-miR-186-5p
- hsa-miR-192-3p
- hsa-miR-520d-3p
- hsa-miR-512-3p
- hsa-miR-889-5p
- hsa-miR-6807-5p
- hsa-miR-20a-5p
- hsa-miR-1233-3p
- hsa-miR-6798-5p
- hsa-miR-302e
- hsa-miR-135a-5p
- hsa-miR-5189-3p
- hsa-miR-6760-5p
- hsa-miR-4443
- hsa-miR-6715a-3p
- hsa-miR-671-5p
- hsa-miR-4313
- hsa-miR-6884-5p
- hsa-miR-6783-5p
- hsa-miR-4644
- hsa-miR-8077
- hsa-miR-302c-3p
- hsa-miR-4306
- hsa-miR-6801-5p
- hsa-miR-6718-5p
- hsa-miR-1225-3p
- hsa-miR-6506-5p
- hsa-miR-345-3p
- hsa-miR-203b-5p
- hsa-miR-302a-3p
- hsa-miR-520e-3p
- hsa-miR-4772-5p
- hsa-miR-3612
- hsa-miR-106b-5p
- hsa-miR-302d-3p
- hsa-miR-125a-5p
- hsa-miR-4310
- hsa-miR-339-5p
- hsa-miR-3116
- hsa-miR-485-5p
- hsa-miR-21-3p
- hsa-miR-4433b-3p
- hsa-miR-650
- hsa-miR-4731-5p
- hsa-miR-520b-3p
- hsa-miR-8085
- hsa-miR-4776-3p
- hsa-miR-6780b-5p
- hsa-miR-5089-5p
- hsa-miR-519d-3p
- hsa-miR-4478
- hsa-miR-302b-3p
- hsa-miR-122-5p
- hsa-miR-93-5p
- hsa-miR-4725-3p
- hsa-miR-3133
- hsa-miR-6515-5p
- hsa-miR-7157-5p
- hsa-miR-6731-5p
- hsa-miR-4748
- hsa-miR-619-5p
- hsa-miR-520c-3p
- hsa-miR-135b-5p
- hsa-miR-373-3p
- hsa-miR-6501-3p
- hsa-miR-106a-5p
- hsa-miR-3929
- hsa-miR-661
- hsa-miR-372-3p
- hsa-miR-20b-5p
- hsa-miR-4701-5p
- hsa-miR-5589-5p
- hsa-miR-496
- hsa-miR-526b-3p
- hsa-miR-17-5p
- hsa-miR-122b-3p
- hsa-miR-185-5p
- hsa-miR-4464
- hsa-miR-504-3p
- hsa-miR-520a-3p
- hsa-miR-3943

microRNA set: KIF6
